FUBP3
Homo sapiens, Harmonizome dataset Pathway Commons Protein-Protein Interactions

far upstream element (FUSE) binding protein 3.  (NCBI Entrez Gene Database, 8939)

Link: http://www.ncbi.nlm.nih.gov/gene/8939
Set type: interacting protein
Association: protein-protein associations from low-throughput or high-throughput protein-protein interaction data
Measurement: association by data aggregation

Genes (1096):
PTCD3 VARS1 CPSF2 NDUFS3 FASTKD2 PLEKHA5 MRPS18B CHCHD3 SND1 PMVK TAGLN2 TTC9C EBNA1BP2 EIF2S2 TUBB PRRC2A AKAP8 MRPL12 RPS4Y2 AMOT WDR36 USP39 MARK3 POLRMT SLC25A5
SF3B1 TSR1 KIF2C FXR1 RPL27A PSMA1 FSCN1 DDX39B PFDN2 PTPN13 APP HIP1 PTBP1 RPL11 RPL30 FUBP1 ADAMTSL4 RPS7 PPP1R13B UBE2NL MTREX PPT1 PARN AHNAK MPO
VIM HSPD1 USP7 RPL7A FAR1 RPS5 BUB3 ECPAS RBM27 TYMS H1-5 EIF3H BCAS2 PEG3 TMEM214 KCNAB2 EIF3F GRSF1 RPL21 EIF3K POLD2 HPSE PTPN23 CCT3 UTP14A
PPP1CA CSE1L GTPBP10 TRIM25 TNPO1 EPN1 TCHP TOP1 NOP53 FIP1L1 LSG1 CIRBP CRKL DUS3L RCC1 CEP85 DIS3L2 QARS MRPS14 S100A8 EDC4 DDX6 GSTP1 PHF3 SRSF11
RPA1 RPLP2 YES1 LSM3 CSDE1 HNRNPL POLR2H CCT6A MDM2 ATXN1 HNRNPDL STMN1 NXF1 ESYT1 PSMD13 HNRNPA2B1 SSX2IP CCDC88C TOX4 KIFBP DYNC1H1 ACTC1 PRDX6 SART3 CAVIN3
IQGAP1 G3BP2 CHMP2A KPNB1 ELAVL1 TJP1 CSTF3 PLEKHA7 RPS17 SMARCA4 PKP4 SHMT2 EEF1B2 UBAP2L LARP4B STK3 CSNK2B RPS29 SRSF7 PCBP1 HSP90AB1 CDC42 HSD17B10 PRMT1 KRT16
ZNF787 ME2 SNRPB2 MRPL11 YTHDF3 MRPS2 STRAP SSX1 ENTR1 MCM4 RPL13 LSM7 GNB1L HEXIM1 RFC2 NARS2 RPL4 VASP KPNA2 PNN CAPZA1 LDHA ZYX IMMT CCDC138
CYLD SEC16A UNK LRPPRC RBM26 EXOSC7 ANXA2 SRM POLR2E ISG20L2 CAPN1 PLRG1 RBM17 FARSB EPRS1 DRG1 RECQL ITSN2 THRAP3 MRPL40 IARS1 MRPS12 ATXN2L MICU1 NOA1
CTNND1 HMGA1 U2AF2 TPR CCT5 H1-10 ASPH TCERG1 NUCLEOLIN RPLP1 SMARCAD1 HADHB SAR1B PDCD6IP HSPA1B HSPE1 POLR1A DBN1 ZC3H11A SDHB PTPN11 HNRNPA3 SNX3 PAK4 FASN
ZC3HAV1 SOX15 CORO1C NAPA RPL23A NUP62 NELFB MSH6 ACTR2 FKBP4 DHRS2 MRPS27 PLEKHG1 HK2 PLEKHA1 PYCR1 CHD4 TJP2 ACSM3 GANAB NUDT21 STK4 AUH PSMC6 TRMT61A
CTSH NONO MACROH2A1 NOC3L MRPS23 H1-4 GMPS MCM3 EIF3I LDHB SMARCC1 MED1 MARS1 RPL32 CEP72 ANKRD30B PYCR3 GEMIN2 TP53 PPIG RNMT LONP1 LUC7L2 GLMN NINL
DDX27 UBL5 CPAP POLR2B TUBA4A HNRNPH3 ARL2 TNRC6B PSMB1 POLD3 EIF3E RPS13 CAD PRPF6 SRSF2 SLC1A3 EMG1 EML4 CHD3 DHX30 VDAC1 TIAL1 COPS5 SF3A2 EHHADH
HNRNPK PATJ UBC GTF2I INPPL1 NUP155 KRT6A DHX37 PPID DAZAP1 H1-1 RPS19 PRRC2C CDK2AP1 RPSA STAU1 MYBBP1A RPN1 NCAPD3 SYK LSM2 FGFBP1 SDHA MRPL22 TMPO
STRBP SYNE1 CLTA SYMPK DNAJC7 METTL16 SRSF3 TUBGCP2 RPL8 SCAP NACA CAPZB YBX1 NOP14 FCF1 POLR1G ANXA1 YARS1 SNRPD3 AK2 TFB2M H1-3 ZFP91 HSPA5 PSMD9
SNRPC SPICE1 KRT19 SRSF5 H3-4 RAVER1 RPS9 EPB41L5 NSUN4 EXOSC4 NUP93 RAMAC LIMD1 CAMK2G TOE1 EMD UFL1 YTHDF1 ITGA5 SEC24C PHB1 MAGI1 ZC3H4 PIK3R2 HBG2
PHLDB2 GALK1 CHMP4B GTF3C1 HBA2 RADIL HMGB1 SNRNP200 EEF1D SSBP1 DECR1 UCK2 YWHAZ POLG UTP3 MOB1A RPL35 PRPF8 ABCE1 VCAM1 CDKN2AIP MPDZ CMAS STAT5B RPL13A
CTSD MRPS35 CLIC1 ARF5 MTHFD1 RBM3 S100A7 LARP1 SERBP1 PALS1 NME4 PTCD1 EIF3L PSMC5 FERMT3 ISG15 MIPOL1 HSP90AA1 CSPP1 AP2M1 SNTB2 NUFIP2 CCT2 STIP1 ATP5F1D
TUFM GTF2B SIPA1L2 TRIM56 DDX21 SCAF11 H2BC13 JCAD UTRN HACD3 SF3B4 IGHG1 NOLC1 RPL19 YWHAE CAPRIN1 PPP1CC LSM14A EIF3M HEATR1 SART1 FUS RASAL3 VCL POLR3A
HNRNPA1 KIAA1671 SREK1 PRKDC RBM10 SUB1 GEMIN5 NUDC CBX3 SLTM DDX18 HNRNPD RPS3 NOTCH1 NOP56 MRPS16 PLK1 PRPF19 DDX47 RPL22 HNRNPAB PTGES3 EIF3D A1CF ILF2
RPS27 YWHAB EIF4G2 PAX9 HELZ G3BP1 MRPL19 STOM GNL3 RPL26L1 TSLIG2 TUBB4B TTLL12 RPS3A TAF15 RBM42 VCP COL17A1 CBL RBMX PCBP2 CCT8 RTRAF CAPNS1 NUP214
SUZ12 SARS1 MSH2 CPT1A MRPS11 RPS19BP1 PPIL4 ALYREF PFKP DHX16 LRRC59 NQO1 PPIL1 MTFMT ACTN4 EIF4H ATP5F1C PSMA4 QKI POLR1C PDZD11 DDOST PNP KHSRP EIF4B
IPO7 RARS2 MCM7 PPP2R1A IGF2BP1 POLR2C HNRNPR TSLIG3B SF3B2 CCT4 BYSL PSMD11 SLC2A1 ERH TECR ALKBH5 SNU13 TBC1D15 SIPA1L1 CCDC59 EXOSC5 ESRP2 MAP1S MRPS9 HSPA9
BUD31 ATP5PO NCKAP5L SCRIB SEPTIN7 SDCBP ZC2HC1A USP54 CMYA5 MGME1 ERI1 PRPF31 EPB41L1 KCTD12 CHTF18 XPO1 LSM6 AIFM1 HMGB2 PUM1 RBM22 SMARCA5 CPVL ZFR SFPQ
YARS2 SYNCRIP RPL26 EIF3G PTBP3 FLNA PABPN1 DDX56 EIF4G1 MORF4L2 DKC1 DNMT1 ALG13 MRPS28 MTDH RBM14 SRPRA TRAP1 KRT2 LARS1 NOTCH2 DARS2 DDX3X DDX46 RNASEH1
ACTR3 MYO18A NUP188 HMGB3 SIRT7 PTRH2 TRMT2A TBK1 RPS6 TMEM109 SF3A3 RBM19 PPA1 MAP4 MCM5 DDX23 MOGS PSMD3 SNRNP70 NAT10 EIF2S1 LGALS1 GNAI3 BCLAF1 EIF3B
RPS21 FMR1 SNRPD1 C1QBP EIF2AK2 ITGA4 SRSF9 NDUFA2 ANP32B AP2A1 ILF3 EWSR1 CCAR1 RPS12 GLRX3 CAVIN1 TRMT61B ACP1 RPL18 PATZ1 SLC3A2 IGF2BP3 ALDOA HDLBP CDC5L
RARS1 FBL SRPRB RPS24 AIMP1 DHX15 PUS1 RPS26 PSPC1 ARPC3 LSM4 DPP8 KCNAB1 POLR2A SNRPF TRA2B PFN1 MRTO4 SIPA1L3 NELFE CHCHD1 RPS20 TUBB6 ATP5F1A YTHDF2
MEMO1 RPS18 RPL12 NOP16 TSLIG3C RPL15 RPS11 RBM15 EPS15 LZTS2 CHERP CENPV MCM2 MYH9 HNRNPU CRYBG1 POLR2I YBX3 DBR1 SEPTIN2 RPS10 DDX17 TARDBP PAFAH1B3 EFTUD2
MDN1 TNRC6A ATP5PD RPS28 CELF2 MTHFD1L VAMP8 KARS1 TOMM34 SLIRP ISY1 SRI MRM1 CKAP4 ATP5ME GAPDH CSNK1A1 PFKL CNOT1 PSMD12 MYL6 ACLY MBNL1 KIFC1 HSPA8
FN1 RACK1 ACAT1 TOP2A PKP3 HSD17B4 ARHGEF2 AGBL1 HNRNPA0 RTCA RPL27 TBKBP1 PABPC1 PNKP RPL5 LARP4 POP1 RPS25 LSM1 PARD3 UBR4 BUD23 CCDC85C S100A10 SF3A1
PAICS AMOTL1 COPA COLGALT1 UPF1 IFI16 SSRP1 SMCHD1 PTPN14 RPA3 RPL38 HBZ GCN1 CLTC RPS8 RAP1B VDAC2 ARCN1 PCMT1 RPL18A COASY HNRNPF PPP1CB DNM2 U2AF1
IPO5 TARS1 MSH3 MARCKS CDK1 POLR2D XBP1 STXBP4 LYPLA1 KIAA1549 PEG10 CWF19L1 GOLGA7 HDAC6 ANKRD17 NIN MAPK1 SGPL1 RPL3 PRMT5 NME7 GRB7 SF1 PIBF1 PGAM5
NSUN2 AIMP2 HBE1 KHDRBS1 XRCC5 SNTB1 RPLP0 USP10 RANBP2 GVINP1 RPL7 H1-0 OFD1 HNRNPH2 MAPRE1 HNRNPC CPSF6 TXN KRT8 DTYMK MACROD1 EXOSC6 RPS23 ZCCHC8 DAP3
HBG1 RPS4Y1 IMPDH2 SNRPE RAB10 RPL31 TRIM29 SUPT5H CPEB4 SAFB2 HNRNPUL2 ATP5PB POLR3C CPSF1 MARK2 RAP2B MIA3 GART FLOT1 PATL1 NUP210 AKAP1 DDX3Y HTATSF1 SLX9
LUC7L3 PRDX1 PUF60 EEF1E1 EIF4E HP1BP3 POLDIP3 HIP1R LYPLA2 TRMT112 RPA2 KIDINS220 KIF7 SRSF6 SRSF1 AP2S1 SF3B5 XRCC6 NOP9 PARP1 SSB SRSF4 DARS1 HNRNPLL FAM120A
CCT7 NDUFS1 LATS2 LSM12 DIS3 LIN28B DECR2 CNTROB PCM1 ANAPC1 IGF2BP2 NYNRIN PHB2 RFC1 SORBS1 NTPCR PHGDH CRYZ MRPL43 RUVBL2 HNRNPM HSDL2 RPL10 LIN7C UBA52
CD2AP MPHOSPH10 MRPS34 KIRREL1 MPHOSPH9 PLEC RPS15A KIAA0753 CYCS CHLSN HNRNPUL1 SLC25A3 ALDH18A1 EPS15L1 MRPL9 SRP14 PDCD10 MRPS18C ETF1 PSMD2 ERLIN1 RPP38 FLNC TSLIG3A NPM1
RANBP1 PSMB2 RRP12 LUC7L IMP3 PSME3 PNPLA6 CSTF1 EIF3A SPATS2L PI4KA DIAPH1 DDX1 RAB35 RAN RPL24 PRDX2 SEC31A MRPL48 CAND1 XAB2 TFPI MSI2 EIF3C THBS1
DDX42 ZC3H15 ATAD3A IGF2R U2SURP HNRNPH1 APRT RPL36A DPY30 PABPC4 POLG2 API5 EIF4A3 CKAP5 SAV1 DDRGK1 LIG3 KRT9 GRIP1 CFL1 RAC2 PRPF4 TDRD5 DDB2 CGN
NAA15 ATP5F1B PPIH UBE2M ACO2 PRPF3 RBM39 CTNNB1 PSMA7 PDHA1 ESD EEF2 CNBP MATR3 HSPB1 MRPL16 CELF1 XRN2 RPS2 PPP1R10 GP1BB RPS14 TRMT6 DNAJC9 RPS4X
RPL17 RCC2 NUSAP1 PES1 PECR AARS1 SPTBN1 SNRPA1 CCP110 DDX55 XRCC1 SEPTIN9 FLNB PIN1 TFAM TRIM28 POLD1 LSM14B RPUSD2 SF3B3 HADHA NAA38 VPS35 DDX50 GSTK1
GIGYF1 PLOD3 SNRPD2 DHX9 CAMSAP3 RPS15 XPO5 BLVRB ACOT9 POLR3D EED STON2 RFC4 PNO1 BPIFC UTP18 ZCCHC3 RBBP4 RAC1 MRPS31 AKR7A2 H4C6 GRB2 PICALM RSL1D1
AFDN SRP9 TCP1 APOE VTA1 RPL6 TIA1 RBM4 VAPA SMARCAL1 RTCB ZC3H14 EIF4ENIF1 PPIA EIF2S3 IST1 RPL10A LAD1 PHF5A MPG ESF1 LMNA GRWD1 ANKHD1 CEP192
RPL23 TP53BP2 CACYBP MIF CCDC86 CSTF2 C19orf53 EEF1G CPSF7 RRS1 PDCD6 DDX54 RNF2 BOLA2 POLR3E RPL37 LMNB1 MACF1 H1-2 DDX5 MRPS7
